Gene set: cellular response to drug
Species: Homo sapiens
Database: Harmonizome dataset GO Biological Process Annotations 2015
Description: Any process that results in a change in state or activity of a cell (in terms of movement, secretion, enzyme production, gene expression, etc.) as a result of a drug stimulus. A drug is a substance used in the diagnosis, treatment or prevention of a disease. (Gene Ontology, GO_0035690)
Link: http://amigo.geneontology.org/amigo/term/GO:0035690
Set type: biological process

Genes (52):
- ACER2 (alkaline ceramidase 2)
- ADIPOQ (adiponectin, C1Q and collagen domain containing)
- ADSS1 (adenylosuccinate synthase 1)
- AIM2 (absent in melanoma 2)
- ANKRD1 (ankyrin repeat domain 1)
- BRAF (B-Raf proto-oncogene, serine/threonine kinase)
- CAD (carbamoyl-phosphate synthetase 2, aspartate transcarbamylase, and dihydroorotase)
- CCL2 (C-C motif chemokine ligand 2)
- CD69 (CD69 molecule)
- CERS1 (ceramide synthase 1)
- CRHBP (corticotropin releasing hormone binding protein)
- DDC (dopa decarboxylase)
- DPEP1 (dipeptidase 1)
- EDN1 (endothelin 1)
- EGFR (epidermal growth factor receptor)
- EGR1 (early growth response 1)
- EIF2B5 (eukaryotic translation initiation factor 2B subunit epsilon)
- FBP1 (fructose-bisphosphatase 1)
- GAS6 (growth arrest specific 6)
- GPLD1 (glycosylphosphatidylinositol specific phospholipase D1)
- HTR1B (5-hydroxytryptamine receptor 1B)
- IL1B (interleukin 1 beta)
- KCNE2 (potassium voltage-gated channel subfamily E regulatory subunit 2)
- KCNH2 (potassium voltage-gated channel subfamily H member 2)
- KCNQ1 (potassium voltage-gated channel subfamily Q member 1)
- MEF2C (myocyte enhancer factor 2C)
- MT2A (metallothionein 2A)
- MT3 (metallothionein 3)
- MYC (MYC proto-oncogene, bHLH transcription factor)
- NKX3-1 (NK3 homeobox 1)
- PAX6 (paired box 6)
- PDE2A (phosphodiesterase 2A)
- PDE4A (phosphodiesterase 4A)
- PDE4B (phosphodiesterase 4B)
- PPAT (phosphoribosyl pyrophosphate amidotransferase)
- PPM1E (protein phosphatase, Mg2+/Mn2+ dependent 1E)
- PPM1F (protein phosphatase, Mg2+/Mn2+ dependent 1F)
- PPP3CA (protein phosphatase 3 catalytic subunit alpha)
- PPP3CB (protein phosphatase 3 catalytic subunit beta)
- QDPR (quinoid dihydropteridine reductase)
- RAP2A (RAP2A, member of RAS oncogene family)
- RBM22 (RNA binding motif protein 22)
- REN (renin)
- REST (RE1 silencing transcription factor)
- RNF149 (ring finger protein 149)
- SLAMF8 (SLAM family member 8)
- SLC18A2 (solute carrier family 18 member A2)
- TFRC (transferrin receptor)
- TH (tyrosine hydroxylase)
- TLR3 (toll like receptor 3)
- TP53 (tumor protein p53)
- UMPS (uridine monophosphate synthetase)
